Gene list: regulation of fertilization
Species: Homo sapiens
Database: Harmonizome dataset GO Biological Process Annotations 2023
Description: Any process that modulates the rate, frequency or extent of fertilization. Fertilization is the union of gametes of opposite sexes during the process of sexual reproduction to form a zygote. It involves the fusion of the gametic nuclei (karyogamy) and cytoplasm (plasmogamy). (Gene Ontology, GO_0080154)
Link: http://amigo.geneontology.org/amigo/term/GO_0080154
Set type: biological process
Association: gene-biological process associations from curated gene annotations
Measurement: association by literature curation

Genes (9):
CFAP69, PRSS37, INTS13, PRDM9, RNASE10, LHFPL2, CCDC87, FAM170B, PLCB1
